Organism: Danio rerio
Source: FishEnrichr library Phenotype GeneRIF Predicted zscore
Set type: genes predicted for the term from their co-expression with genes already linked to it

Genes (76):
fosl2 sox7 tjp1a jdp2b trpv4 lamb1a acvrl1 cdh5 heg1 bmp10 hspa12b adgra2 erg mvp frem1b cldn5a klf6a foxc1a dll4 kank2 egfl7 wwtr1 dysf il6st jam3b
dusp6 tie1 etsrp foxc1b rhoua esama aqp1a.1 aqp8a.1 gata4 tll1 cav1 spry4 lrp5 urp1 tgfb3 add3a socs3a vclb notch1b ccdc80 gna12a ednraa gas6 sele crip2
macf1a mcamb tmem88a myo1cb igf2b myo18ab tek sox18 ldb2a tbx20 stab2 flt1 kdr epas1b ahr2 myh10 pdgfrb amotl2a lama5 sfrp2 kdrl mmp15b smad3a flt4 flncb
hmcn2

Gene set: common cardinal vein
